Organism: Xenopus tropicalis
Source: Gene Ontology annotations
Aspect: molecular function
Evidence codes: IBA biological aspect of ancestor

Genes annotated directly (3):
- LOC100495326: enables, IBA
- tlr1 (toll-like receptor 1): enables, IBA
- tlr6 (toll like receptor 6): enables, IBA

Further genes annotated to more specific terms (2):
LOC100485927, tlr2

GO term: lipopeptide binding
Binding to a lipopeptide, any of a group of organic compounds comprising two or more amino acids linked by peptide bonds and containing a nonprotein group consisting of a lipid or lipids.
Identifier: GO:0071723
Parent terms: is a lipid binding
Child terms with annotated genes: triacyl lipopeptide binding (2)
